Organism: Homo sapiens
Source: miEAA, NPInter mature

microRNAs (3):
hsa-miR-3118, hsa-miR-134-5p, hsa-miR-4782-5p

microRNA set: AC016739.2
